# ZNF217 (zinc finger protein 217)

Organism: Homo sapiens
Source: ChEA3 tissue library, skin
Content: genes co-expressed with the factor in samples of this tissue

Co-expressed genes (300):
SIAH1, YTHDC1, PCF11, LRIG2, RAB6A, TMPPE, MSL2, CLPX, STK24, RAB14, PPM1B, UBP1, PPP4R3A, CLINT1, PLEKHA1, KMT2E, FEM1B, HIPK1, SLMAP, P2RY1, SH3BP2, LSM14A, FAM135A, PCMTD1, GLB1L3,
RASAL2, TSPAN13, AFF1, SRRM1, ZBTB43, CTDSPL2, BRWD3, MKRN1, ZNF431, KIF21A, TFAP2A, CNOT6, MBTD1, UBE4B, NAP1L2, YTHDC2, SNIP1, HYCC2, GCH1, FAM153A, TET3, ERN1, CD1E, CD9, BCL11B,
POLR2M, MAP4K5, GPBP1L1, SMNDC1, CDC37L1, CD1A, NUDT4, TJP1, ARHGAP12, SLC22A3, PPP1R14C, CDC50B, PPP1R2, CH507-9B2.9, ZNF273, XK, PANK1, ZC2HC1A, ARHGEF35, OTUD1, KDM2B, MAL2, CLCN3, ZBTB18, TAF1,
AFTPH, TANC1, REST, CLDN8, CA13, TMEM106B, RP11-569G9.7, SLC22A5, LRRC1, GJA1, GLCCI1, KIF13A, MOB1B, KLF5, PLEKHF2, ETV3, PDCD4, CPEB3, DLG5, PRRC1, RAB10, CREBBP, RBM12B, SRSF2, RNF149,
ZNF677, PSMD5, CPEB2, RALA, NPY1R, MIER3, FOXQ1, ARFGEF1, OARD1, KLF3, PREPL, ATAD2B, RAB1A, SLC25A30, USP6, ID4, ZFP36L1, ZNF548, NAB1, LDLRAD3, GRPEL2, MAPK8, CD2AP, GRIP1, ZFAND6,
FBXW7, NPTN, YTHDF2, MYB, SLC35A3, SLC25A2, CLIP4, ANKRD46, FZD6, UVSSA, IPMK, CLDND1, TAB3, MAT2B, CYSLTR1, MTND2P28, TMEM168, OGA, CCDC152, NEBL, AXIN2, RP11-35D5.4, CMIP, ACBD3, C2orf69,
ZBTB6, MED13, P2RY14, ZRANB2, TNFRSF13C, GRHL2, MTND5P26, TFAP2C, HOOK3, TRA2A, C11orf71, NCOA3, ITPRID2, LRRC8B, SMIM13, YTHDF1, ATF7IP, GIPC2, RREB1, OCLN, FAM221A, RAB3D, MMD, RP11-493E3.1, SPOPL,
CLCN4, HOMER2, ERMP1, TMOD3, YPEL2, C4orf36, FOSL2, SLC19A2, RAB11FIP1, ZBTB39, RP11-393I2.2, HAL, AC025335.1, MYO6, CCL15-CCL14, CDC42SE2, CLEC2A, SMAD4, IL33, ZC3H11A, RASA2, TTC32, GABPB2, TMPRSS11GP, SH3D19,
CFAP54, BTC, RABGAP1L, METTL21A, PHYHIPL, L2HGDH, RP11-551G24.2, BCL11A, ORC4, CLDN12, KPNA5, FAM153B, ATP1B1, GATM, HECA, WDPCP, GOSR1, PTPN12, ASXL2, RP11-30L15.4, CLK4, SHTN1, TRIT1, EMB, ZDHHC21,
DDI2, FAM76B, CHPT1, RP11-504P24.3, AP1AR, AK4, PRKAA1, MTATP6P26, AADACL2, SULT1B1, PTPRO, CDK13, OSBPL8, MAF, NUFIP2, PAQR3, RP11-437B10.1, NDUFA5, MTHFD2L, RCOR3, BPIFC, RALYL, SMIM14, ZFP14, MPP7,
GLTP, CNTNAP3B, L3MBTL4, KLRF2, ZBTB34, MYLK4, MT-ND2, KLF11, MEX3C, RMND5A, OTUD7A, ARID1B, GSK3B, TPRG1, INSYN2A, SLC28A3, DOCK9, ANKRD62P1, HEY2, ARAP2, SIPA1L3, IQANK1, NHLRC2, ENDOU, CUL4A,
ZNF550, PCDHB4, ANKRD42, GCA, FRMD4A, FRK, KRAS, TMEM212, CCNT1, ASB3, SLC38A9, MPZL3, DPP8, ADSS2, DNAJB6, PPP2R5E, RERGL, GAN, SLC15A1, EPPK1, DNAJC10, HOOK1, VPS36, GOLPH3, TMEM65
